microRNA set: RP11-464F9.1
Species: Homo sapiens
Database: miEAA, NPInter mature

microRNAs (1):
hsa-miR-106a-3p
